Gene list: G1/S-Specific Transcription
Species: Homo sapiens
Database: Harmonizome dataset Reactome Pathways 2014
Link: http://www.reactome.org/PathwayBrowser/#/R-HSA-69205
Set type: pathway

Genes (17):
- CCNE1 (cyclin E1)
- CDC25A (cell division cycle 25A)
- RRM2 (ribonucleotide reductase regulatory subunit M2)
- CDC6 (cell division cycle 6)
- CDK1 (cyclin dependent kinase 1)
- TK2 (thymidine kinase 2)
- CCNA1 (cyclin A1)
- FBXO5 (F-box protein 5)
- TYMS (thymidylate synthetase)
- POLA1 (DNA polymerase alpha 1, catalytic subunit)
- ORC1 (origin recognition complex subunit 1)
- CDC45 (cell division cycle 45)
- DHFR (dihydrofolate reductase)
- TFDP1 (transcription factor Dp-1)
- E2F1 (E2F transcription factor 1)
- PCNA (proliferating cell nuclear antigen)
- CDT1 (chromatin licensing and DNA replication factor 1)
